beta-carotene 15,15'-dioxygenase activity
Danio rerio, Gene Ontology annotations

Catalysis of the reaction: all-trans-beta-carotene + O2 = 2 all-trans-retinal.

Identifier: GO:0003834
Parent terms: is a oxidoreductase activity, acting on single donors with incorporation of molecular oxygen, incorporation of two atoms of oxygen
Aspect: molecular function
Evidence codes: IBA biological aspect of ancestor; IDA direct assay; IEA electronic annotation

Genes annotated directly (2):
- bco1 (beta-carotene oxygenase 1): enables, IDA PMID:12668631
- bco1l (beta-carotene oxygenase 1, like): enables, IEA

Genes annotated directly: enables, IBA (4):
rpe65a, rpe65c, rpe65b, bco2a
